Organism: Homo sapiens
Source: Human Protein Atlas

Genes (299):
AAAS, ACAD10, ACTR6, ADIPOR2, AEBP2, AKAP3, ALG10, ALG10B, ALKBH2, ANAPC5, ANAPC7, ANKRD52, ARF3, ARID2, ARL1, ARL6IP4, ARPC3, ASB8, ATF1, ATF7, ATF7IP, ATG101, ATN1, ATP13A5, ATP2A2,
ATP5MC2, ATXN2, ATXN7L3B, B4GALNT1, BAZ2A, BCDIN3D, BICD1, BLOC1S1, BLTP3B, BORCS5, BRAP, BRI3BP, BSPH1, C12orf43, C1orf185, C2CD5, CAMKK2, CAND1, CCDC59, CCDC77, CCNT1, CCT2, CDCA3, CDK4, CEP290,
CEP83, CHD4, CIT, CLIP1, CMAS, CNOT2, COPS7A, COPZ1, COQ5, COX14, COX6A1, CPZ, CREBL2, CS, CSRNP2, CTDSP2, DAZAP2, DCP1B, DCTN2, DCUN1D4, DDX11, DDX23, DDX47, DDX54, DDX55,
DENND5B, DENR, DERA, DHX37, DIABLO, DIP2B, DNAJB14, DNAJC14, DNM1L, DTX3, DUSP16, DYRK2, DYRK4, EEA1, EEF1AKMT3, EIF2B1, ELSPBP1, ENSG00000144785, ENSG00000255639, ERC1, ERGIC2, ESPL1, ETNK1, FAABTP, FANCG,
FBRSL1, FBXL14, FBXO21, FBXW8, FERRY3, FGFR1OP2, FOXJ2, FOXM1, FOXS1, FPGT-TNNI3K, GAPDH, GATC, GCN1, GLI1, GNS, GOLGA3, GOLT1B, GPN3, GTF2H3, GXYLT1, HECTD4, IL17B, ING4, INTS13, IPO8,
IRAK4, ITFG2, KANSL2, KDM5A, KICS2, KMT5A, LARP4, LDHB, LLPH, LRP6, LYPD6, M6PR, MAPKAPK5, MARCHF9, MBD6, MCRS1, MED13L, MED21, METTL1, MLF2, MLXIP, MMP11, MON2, MRAS, MRPL42,
MRPL51, MTRFR, MYG1, MYL6, MYLK2, NAA25, NABP2, NAP1L4, NCAPD2, NCOR2, NDUFA12, NECAP1, NEMP1, NFYB, NKX6-2, NOC4L, NOP2, NRIP2, NUP107, NUP37, OGFOD2, OR5K2, OS9, OSBPL8, P2RX4,
PA2G4, PAN2, PARPBP, PCBP2, PEBP1, PGAM5, PHB2, PIF1, PLK1, POC1B, POLR3B, POP5, PPHLN1, PPP1CC, PRDM4, PRIM1, PRKAB1, PRKAG1, PRPF39, PRR13, PSMD9, PTGES3, PTMS, PTPN11, PUS1,
PUS7L, PWP1, PYM1, R3HDM2, RAB21, RAB34, RAB35, RAB5B, RABL3, RACGAP1, RAD51AP1, RAD52, RAN, RASL12, RBM19, RECQL, RESF1, RFC5, RHNO1, RLIG1, RNF10, RNF34, RPAP3, RSRC2, SARNP,
SART3, SBNO1, SCAF11, SCYL2, SENP1, SETD1B, SFSWAP, SINHCAF, SLC25A3, SLC38A1, SLC61A1, SMARCC2, SMARCD1, SMIM10L1, SMN1, SMUG1, SNAPC3, SNRNP35, SNRPF, SOX18, SP1, SPPL3, SRSF9, STAT6, STOML3,
STRAP, SUDS3, SUOX, TARBP2, TBC1D15, TCHP, TDG, TEAD4, TFCP2, TIMELESS, TMBIM4, TMBIM6, TMED2, TMEM106C, TMEM263, TMPO, TPI1, TRIAP1, TROAP, TSFM, TSPAN31, TUBA1B, TULP3, TWF1, UBC,
UBE2N, UBE3B, UNC119B, UNG, UQCC6, USP5, UTP20, VEZT, VPS33A, WASHC4, WBP11, WNK1, WSB2, YAF2, YARS2, YBX3, YEATS4, ZBTB39, ZC3H10, ZCCHC8, ZCRB1, ZNF26, ZNF384, ZNF664

Gene class: Cell line expression cluster 38: Non-specific - Transcription
